Organism: Mus musculus
Source: Enrichr library MGI Mammalian Phenotype Level 4 2024
Set type: genes associated with a phenotype
Resource: http://www.informatics.jax.org/

Genes (24):
Baiap2l2 Cdh23 Ap3d1 Kcna1 Atp2b2 Tmc1 Mdk Gdf6 Dnah5 CKMT1A Gas2 Mecp2 Mitf Lrp2 Nr2f1 Cib2 Ednrb Tyrp1 Tecta Ptn Rpl38 Slc12a2 Myo7a Tub

Gene set: Abnormal Hearing Physiology MP:0001963
